# Lung Carcinoid Tumors

Organism: Homo sapiens
Source: Rat Genome Database disease ontology annotations
Evidence codes: IEP expression pattern

Genes annotated directly (4):
- ATRX (ATRX chromatin remodeler): disease progression, IEP PMID:31499081
- COL4A3 (collagen type IV alpha 3 chain): severity, IEP PMID:25105010
- CREB5 (cAMP responsive element binding protein 5): severity, IEP PMID:25105010
- PTPRB (protein tyrosine phosphatase receptor type B): severity, IEP PMID:25105010

Identifier: DOID:9006608
Synonyms: carcinoid tumor of lung; Lung Carcinoid Neoplasm; Lung Carcinoid Tumor; PCT; pulmonary carcinoid neoplasm; pulmonary carcinoid tumor
Parent terms: is a Lung Neoplasms; is a Carcinoid Tumor
